PIP5K1A (phosphatidylinositol-4-phosphate 5-kinase type 1 alpha)
Homo sapiens, KEA3, STRING.bind library

Content: physical partners from STRING

Interacting proteins (57):
A1BG-AS1, ACTN1, ACTN4, ARF6, CDIPT, FIG4, INPP5B, INPP5E, INPP5F, OCRL, PI4K2A, PI4K2B, PI4KA, PI4KB, PIK3C2A, PIK3C2B, PIK3C2G, PIK3CA, PIK3CB, PIK3CD, PIK3CG, PIK3R1, PIK3R2, PIK3R3, PIKFYVE,
PIP4K2A, PIP4K2B, PIP4K2C, PIP5K1B, PIP5K1C, PIP5KL1, PLCB1, PLCB2, PLCB3, PLCB4, PLCD1, PLCD3, PLCD4, PLCE1, PLCG1, PLCG2, PLCH1, PLCH2, PLCL1, PLCL2, PLCZ1, PSMD4, PTEN, SACM1L, SH3PXD2A,
SH3PXD2B, SYNJ1, SYNJ2, TLN1, TLN2, TLNRD1, VAC14
